# 3'-5'-DNA exonuclease activity

Organism: Candida dubliniensis CD36
Source: Gene Ontology annotations
Aspect: molecular function
Evidence codes: IEA electronic annotation

Catalysis of the sequential cleavage of mononucleotides from a free 3' terminus of a DNA molecule.

Genes annotated directly (1):
- MRE11 (MRX complex nuclease subunit): enables, IEA

Identifier: GO:0008296
Synonyms: 3'-5' exodeoxyribonuclease activity; 3'-5'-exodeoxyribonuclease activity
Parent terms: is a 3'-5' exonuclease activity; is a DNA exonuclease activity, producing 5'-phosphomonoesters
